Organism: Schizosaccharomyces pombe
Source: PomBase single-locus phenotype annotations

Genes whose perturbation gives this phenotype (12):
- arp5 (Ino80 complex actin-like protein Arp5): arp5delta (deletion, Chromatin immunoprecipitation experiment) PMID:30134042
- arp8 (Ino80 complex subunit Arp8): arp8delta (deletion, Chromatin immunoprecipitation experiment) PMID:30134042
- gad8 (serine/threonine protein kinase (AGC family) Gad8): gad8delta (deletion, Chromatin immunoprecipitation experiment) PMID:26912660
- iec3 (Ino80 complex subunit Iec3): iec3delta (deletion, Chromatin immunoprecipitation experiment) PMID:30134042
- ies2 (Ino80 complex subunit Ies2): ies2delta (deletion, Chromatin immunoprecipitation experiment) PMID:30134042
- ies4 (Ino80 complex subunit Ies4): ies4delta (deletion, Chromatin immunoprecipitation experiment) PMID:30134042
- ies6 (Ino80 complex subunit Les6): ies6delta (deletion, Chromatin immunoprecipitation experiment) PMID:30134042
- nht1 (Ino80 complex HMG box subunit Nht1): nht1delta (deletion, Chromatin immunoprecipitation experiment) PMID:30134042
- nrm1 (protein nrm1): nrm1delta (deletion, Chromatin immunoprecipitation experiment) PMID:31260531
- set2 (histone lysine H3-K36 methyltransferase Set2): set2delta (deletion, Chromatin immunoprecipitation experiment) PMID:28903048
- tor1 (TORC2 serine/threonine protein kinase Tor1): tor1delta (deletion, Chromatin immunoprecipitation experiment) PMID:26912660
- yox1 (MBF complex corepressor Yox1): yox1delta (deletion, Chromatin immunoprecipitation experiment) PMID:31260531

Further genes annotated to more specific terms (1):
- cds1 (replication checkpoint kinase cds1)

Phenotype: decreased protein localization to chromatin at MCB promoters during vegetative growth
A cell phenotype observed in the vegetative growth phase of the life cycle in which the localization of a protein to chromatin at promoters that contain MCB sites is decreased.
Identifier: FYPO:0005314
Synonyms: decreased protein localisation to chromatin at MCB promoters during vegetative growth; decreased protein localization to chromatin at MCB-containing promoters during vegetative growth; reduced protein localization to chromatin at MCB promoters during vegetative growth
Parent terms: is a decreased protein localization to chromatin during vegetative growth
Child terms with annotated genes: decreased protein localization to chromatin at MCB promoters during cellular response to hydroxyurea (4)
